# negative regulation of cytokine production involved in inflammatory response (GO:1900016)

Organism: Mus musculus
Source: miEAA, GO Annotations mature

microRNAs (5):
- mmu-miR-125a-5p
- mmu-miR-16-5p
- mmu-miR-200b-3p
- mmu-miR-221-3p
- mmu-miR-487b-3p
